Compound: Pristinamycin
Species: Homo sapiens
Database: DSigDB
Evidence: text mining of abstracts

Genes named with it (2):
- SLC9A6 (solute carrier family 9 member A6): PMID 20112172, 20339399, 21997773, 20164198, 20404463
- KSR1 (kinase suppressor of ras 1): PMID 20734590, 21131144, 22613859, 24820800, 20951513, 21836384
